C4orf17
Homo sapiens, miEAA, miRTarBase mature

microRNAs (6):
- hsa-miR-3613-3p
- hsa-miR-335-5p
- hsa-miR-4799-5p
- hsa-miR-3163
- hsa-miR-1252-3p
- hsa-miR-3646
